Organism: Homo sapiens
Source: Probes & Drugs

Targets (9):
- MEN1 (menin 1): biochemical pActivity 4.95
- HSF1 (heat shock transcription factor 1): cellular pActivity 4.96
- RORC (RAR related orphan receptor C): biochemical pActivity 5.12
- TIMM10 (translocase of inner mitochondrial membrane 10): biochemical pActivity 5.23
- HSP90AA1 (heat shock protein 90 alpha family class A member 1): biochemical pActivity 5.88
- CAWG_05553: cellular pActivity 5.59
- TIMM23 (translocase of inner mitochondrial membrane 23): biochemical pActivity 5.16
- KMT2A (lysine methyltransferase 2A): biochemical pActivity 6.05
- PF3D7_1443900: biochemical pActivity 5.57

Compound: PD232408
